Organism: Mus musculus
Source: miEAA, GO Annotations indirect mature

microRNAs (6):
mmu-miR-344e-3p, mmu-miR-410-3p, mmu-miR-374b-5p, mmu-miR-369-3p, mmu-miR-1941-3p, mmu-miR-344d-3p

microRNA set: canonical Wnt signaling pathway involved in stem cell proliferation (GO:1905474)
